# Chronic Viral Hepatitis

Organism: Homo sapiens
Source: Harmonizome dataset DisGeNET Gene-Disease Associations
Set type: disease
Association: gene-disease associations curated from genetic association studies
Measurement: genetic association by data aggregation from genome-wide association and other genetic association studies

Genes (56):
NOS2, TGFA, ASRGL1, IFNA2, TLR7, PDCD1, FGL2, PDLIM3, CCN2, TM6SF2, LEP, HSPG2, HFE, TIPE2, IFNA1, ALPP, NAT10, PNPLA3, IL17A, GAPDH, DLAT, THPO, KLRC4-KLRK1, IFNL1, FOXP3,
AICDA, MUC6, KLRK1, SLPI, CDKN1A, NLRP3, IFNA13, HTR2C, CXCL10, LEPR, CD180, IL6, ADIPOQ, GPT, IL1B, CCL27, HLA-A, XRCC1, SDC2, EGF, FBL, TERT, SLC12A9, TNFSF13B, TP53,
TNF, COMP, TFRC, ATM, ATRNL1, IFNL3

Link: https://www.disgenet.org/browser/0/1/0/C0276623
